Organism: Homo sapiens
Source: PathWhiz, Enrichment Map gene sets

Genes (2):
- ATP4A (ATPase H+/K+ transporting subunit alpha)
- ATP4B (ATPase H+/K+ transporting subunit beta)

Pathway: Lansoprazole Metabolism Pathway
Identifier: PW000590
